Set: T-LYMPHOCYTE
Species: Homo sapiens
Database: Enrichr library TISSUES Curated 2025
Set type: genes or proteins expressed in a tissue or cell type
Resource: https://tissues.jensenlab.org/Search

Genes (290):
STK10, PRRC2A, CCL3L1, VCPKMT, RIPOR2, GP1BB, HP1BP3, NFIL3, MAP2K1, RELB, SIRPG, LRRFIP2, PPP1R12A, DNAJC17, KBTBD8, ACIN1, IGF2R, CLASP2, BCLAF1, CHEK2, NFATC4, MAP3K2, CAPZA1, MS4A1, MKNK1,
STRIP1, TRAF3, MCM7, SNRNP200, PLEK, TANK, BAG1, DUT, VSIR, HDAC1, EXOSC10, EPN1, FNBP1, EIF4A3, HAUS4, CFLAR, MYH9, TYR, EVL, CASP10, HMGA1, TPI1, STIM1, AAK1, IL1R1,
CD99L2, FYN, AP1M1, MYO9B, CASP8, LTB, IPO5, SH2D2A, SNRNP27, SH3KBP1, LMNB2, SLC7A8, DLGAP5, COG4, FKBP4, CD44, AHNAK, SLAMF1, BIN1, SRSF9, EIF5B, PMP22, RYR3, RPL4, CD28,
PRKAR1A, HSP90AA1, PIP4P1, CCNK, SEMA4D, JPT1, MAP4K5, PTPN11, CD8B, DOK4, CD99, HDGF, LARP4B, SERPINA2, RBM14-RBM4, PTPRC, HNRNPC, MATR3, CAP1, BRD8, POLE, ILF3, REV1, YIF1A, LSP1,
NSFL1C, TCF7L2, CD2BP2, IFI16, TCEA1, GZMA, CCL4, ZFYVE19, FMNL1, TSC22D3, SAFB2, HUS1, CASP3, ZNF43, WIPF1, PNN, CEBPG, GATA3, DRP2, UTP18, IL17RA, FAAP100, TLR2, THUMPD1, CASP4,
MAP2K6, CTR9, SMC3, SORT1, PPIG, HIRIP3, RBM25, IWS1, EEF1D, SH3BP1, TPD52L2, YWHAQ, HNRNPA1, CCL3, BCL2A1, DGLUCY, CHKB, ARHGDIA, BAG6, CASP9, TOP2B, RCSD1, GRB2, BRD2, NEK2,
MAP3K8, VIM, KDM2A, NLRP1, ENO1, MPIG6B, N4BP2, APBB1IP, GON7, CHUK, HDAC3, CORO1A, LPAR3, SMAD6, CASP6, CCNO, NFATC1, CDX2, IL17F, DAXX, CD1E, LRCH3, GMPR2, PPP1R8, RPS6KA3,
HNRNPU, SF1, RBM17, KIF2C, VIPR2, S100A9, CCNY, IL12RB2, URB1, APAF1, NUCKS1, TOX4, PRORP, USP4, PTK2, PTPN2, TMPO, NDFIP2, TLR1, MAPK14, STAM, GPSM1, ABI1, PLXDC2, ENAH,
CRLF2, PCSK5, ARHGAP45, TM9SF1, LSM14A, TLX1, NFAM1, CD47, PGRMC1, NFATC3, HNRNPD, USP14, SF3A1, OXA1L, FN1, BIN2, EGR3, IRF2, G3BP1, PSMA3, NHERF1, TESPA1, NLK, ITPR1, CASP7,
NFKBID, CMC4, WAS, IL13RA1, SAMHD1, MYO1F, RACK1, ZC3H18, RPRD2, PSIP1, DSCAM, PPP1R9B, PLCG1, BMF, CD59, IL23R, NUMA1, RSL1D1, RALGPS2, TRIM28, HERC6, CCDC86, ZBP1, TCF7, THRAP3,
GNL1, CAVIN2, PTGES3, CCNG2, SP3, IL18BP, QRICH2, RPS21, TNFSF11, NELFE, SRRM1, ACTR3, THNSL2, DOCK2, DMTN, CASP8AP2, EDC4, FLNA, SMARCC2, RPS11, MAPRE2, BRD7, RASGRP1, TRIM21, CCM2,
HMGN1, NOTCH2, TRAIP, IL10, ARHGDIB, PTPRCAP, CRACR2B, TMEM40, PLEC, FGFBP2, FAF2, ITGB7, PDS5B, TNFRSF18, MECP2
